Organism: Mus musculus
Source: CellMarker 2.0
Tissue: Testis
Condition: normal

Marker genes (1):
- Itgav (integrin alpha V): reported as CD51; experiment (PMID 25418539)

Cell type: Stem leydig cell, Testis
Cell Ontology: CL:0000178
Papers: Characterization of Nestin-positive stem Leydig cells as a potential source for the treatment of testicular Leydig cell dysfunction. Cell research 2014 (PMID 25418539)
